Schwann cells, Embryonic stem cells
Homo sapiens, singleCellBase

Subtypes: Melanoblasts
Papers: Defifining the Teratoma as a Model for Multi-lineage Human Development
Tissue: Embryonic stem cells

Markers, PMID 33152263 (1):
- MPZ (myelin protein zero)

Markers, PMID 33152263 (3):
MITF, MLA, SOX10
